19134196-Figure1
Homo sapiens, Enrichr library GeneSigDB

Study: PMID:19134196
Set type: gene signatures transcribed from tables of published papers
Resource: https://pubmed.ncbi.nlm.nih.gov/22110038/

Genes (19):
- 6330409N04RIK
- HSPA8 (heat shock protein family A (Hsp70) member 8)
- SCMH1 (Scm polycomb group protein homolog 1)
- HPRT1 (hypoxanthine phosphoribosyltransferase 1)
- RPL8 (ribosomal protein L8)
- RPLP1 (ribosomal protein lateral stalk subunit P1)
- TKT (transketolase)
- HNRNPK (heterogeneous nuclear ribonucleoprotein K)
- TBXT (T-box transcription factor T)
- SGCE (sarcoglycan epsilon)
- DPPA5A
- AURKB (aurora kinase B)
- ATP5F1B (ATP synthase F1 subunit beta)
- COX4I1 (cytochrome c oxidase subunit 4I1)
- SSR2 (signal sequence receptor subunit 2)
- HSP90AA1 (heat shock protein 90 alpha family class A member 1)
- PTER (phosphotriesterase related)
- TUBB (tubulin beta class I)
- RPS28 (ribosomal protein S28)
